Organism: Homo sapiens
Source: Enrichr library Virus-Host PPI P-HIPSTer 2020
Set type: human proteins that interact, or are predicted to interact, with a virus or viral protein
Resource: http://phipster.org/

Genes (26):
- YWHAB (tyrosine 3-monooxygenase/tryptophan 5-monooxygenase activation protein beta)
- VCAM1 (vascular cell adhesion molecule 1)
- RB1 (RB transcriptional corepressor 1)
- TAP2 (transporter 2, ATP binding cassette subfamily B member)
- SRC (SRC proto-oncogene, non-receptor tyrosine kinase)
- TERF2 (telomeric repeat binding factor 2)
- STAT1 (signal transducer and activator of transcription 1)
- STAT3 (signal transducer and activator of transcription 3)
- YWHAG (tyrosine 3-monooxygenase/tryptophan 5-monooxygenase activation protein gamma)
- GRB2 (growth factor receptor bound protein 2)
- BRCA1 (BRCA1 DNA repair associated)
- ELAVL1 (ELAV like RNA binding protein 1)
- TERF1 (telomeric repeat binding factor 1)
- YWHAE (tyrosine 3-monooxygenase/tryptophan 5-monooxygenase activation protein epsilon)
- NPM1 (nucleophosmin 1)
- SQSTM1 (sequestosome 1)
- CD8A (CD8 subunit alpha)
- VCP (valosin containing protein)
- RBL2 (RB transcriptional corepressor like 2)
- SFN (stratifin)
- YWHAZ (tyrosine 3-monooxygenase/tryptophan 5-monooxygenase activation protein zeta)
- YWHAQ (tyrosine 3-monooxygenase/tryptophan 5-monooxygenase activation protein theta)
- ATM (ATM serine/threonine kinase)
- ITGA4 (integrin subunit alpha 4)
- YWHAH (tyrosine 3-monooxygenase/tryptophan 5-monooxygenase activation protein eta)
- TK1 (thymidine kinase 1)

Gene set: Human papillomavirus type 13 E1 (gene: E1)
